enzyme
Homo sapiens, Harmonizome dataset GeneRIF Biological Term Annotations

Set type: biological term
Association: gene-biological term associations from literature-supported statements describing functions of genes
Measurement: association by literature curation

Genes (1273):
FN3KRP, MASP1, CAT, ME1, NFKB2, MIR451A, AADAC, SGMS2, PRMT3, ADAR, ALPP, NNMT, CYP7A1, CNTF, FEN1, SUOX, NPR2, FAR1, PI3, ATP6AP2, APOBEC4, ERCC2, GLUD1, GGTA1P, USP36,
B4GALT7, PDE4D, SPHK1, DHX36, HPD, NEU4, MITF, PRSS1, UGT2A3, AKAP10, HPSE, GAPDH, PDE3B, SIRT1, MMP9, GATA1, WWC1, OGT, DGKQ, NDST1, TMX1, NR3C1, RING1, CYP2C9, CPT1A,
NEU1, SGSH, NOTCH2, GBE1, MDM2, DAO, INPPL1, AOC3, CTSH, BDKRB2, UBA1, CSNK2A1, IDO1, HNRNPU, CAPN2, QDPR, UBE2W, ST3GAL1, GSK3B, SCD, CRYM, HLTF, DCP1A, SULF2, GLB1,
CHST14, GART, CDK11B, CD63, CROT, ENO1, PLAT, GPLD1, ABAT, MUC5AC, FXN, PIP5K1A, CRP, WAS, CHD1L, EGLN2, COX10, IDS, DGKD, UBE2E2, UGT1A, CAP1, GPAA1, FGF2, POR,
PRTN3, MDM4, DLST, SLCO1B1, B4GALT1, PDE8A, ALB, ATXN3, DHPS, IDO2, UFC1, NR1I3, ASPA, S100A9, CYP1A1, IDI2, FMO3, JUN, PPOX, ANXA4, FARSB, SETD7, MMP3, PMM2, CXCL10,
NAT1, GLS2, FOLH1, USP22, GALT, SDSL, GLYATL2, ADCYAP1R1, RNASEH1, SUMO1, ATF4, JMJD1C, ABCG2, CCP110, PCBP1, OXSR1, GUSB, SDHD, PRKG1, USP14, CYP11B1, EDN3, FECH, CAMK2G, AKR1C3,
GBA1, USP11, CPT1B, CHSY3, IFNB1, DUSP29, UPP1, COASY, NR3C2, MLH1, TERC, ST6GALNAC2, TYMS, MMUT, PHKA2, TFAP2A, ECE2, BAP1, APIP, SPTA1, PIK3R1, TXNRD2, IFNG, FNTB, SUPT16H,
BABAM1, QTRT2, MAPK1, CSNK2A2, GSR, GPT2, CDK5RAP1, ENTPD1, ACSL6, ALOX12B, UNG, ACAD8, GFER, ADK, UGT1A9, GSK3A, TPP2, MASP2, UGT2B17, MAT1A, TGFBR2, GCDH, BLM, NF1, GFPT1,
CAMK2B, FN3K, PPP2R5D, DNASE2, PRDX6, CHAT, OGA, EXO1, CYP2D6, MGMT, RPE, F2, COMT, FURIN, GSTP1, SCARA3, CNOT4, NOX3, GALNT13, CNP, CYP2E1, AOC2, NAMPT, GMPPA, PLAAT3,
RNF41, ACE2, ROCK1, ILK, UGT1A1, SLC7A2, QTRT1, DKC1, SIRT6, HK2, PRMT8, PNKP, BTRC, AKT2, PRKCA, ALDH1A2, NOS1, NMNAT1, IDH3B, PRNP, EXOG, AJUBA, ATP7B, MAOA, HSD17B4,
PHF8, GH1, KISS1, MIR124-1, AMPD1, CAPN3, USP25, PADI2, EPO, MAOB, UBE2K, HSD17B10, SGMS1, FUT5, PDF, USP20, SAMHD1, WBP2, CDC34, SORD, CCN2, GNPTAB, GP5, IDH3A, DICER1,
CYP4A11, CPN1, PTPN11, PPIP5K2, FOXL2, LPCAT1, EHMT2, MLX, CASP9, TYMP, MTHFR, CREBZF, ALOXE3, NAT2, LEP, NUDT5, UBE2S, CALCOCO2, YARS2, AGXT, INSR, HNF4A, AGL, NOX5, F2R,
UBE2D2, TSHR, RDH16, CNSN, SRD5A1, CYP2C8, LIG4, LDHA, LPCAT4, HNRNPK, FBP1, GCK, PI4KA, ADAM10, ALDH7A1, ADAM17, SULT1A1, P2RX7, CPS1, DGUOK, SOAT1, PRKDC, DSE, TKTL1, FKRP,
ATG5, NTHL1, ALDH2, ERAP2, KMT5A, REXO1L1P, UGDH, ADAMTS5, ME2, GLYAT, HMBS, HPRT1, MUC1, CYLD, SUMF2, CCL2, PCSK5, CASR, SEPSECS, ARSB, TPI1, PLG, UGP2, SKP1, UGT1A10,
NEU3, HPGD, WRN, PRMT1, SMAD3, VCP, MMP1, MMP12, KDM5A, CETP, DCK, USP3, UBA6, MAPK8, CYP2J2, B3GAT1, POLG, PI4K2A, SMARCB1, PIP4K2B, PPARGC1A, MNAT1, LPCAT2, DCPS, PAPSS1,
AS3MT, MIR27B, CA2, DNMT1, TKT, APOBEC1, EPHX2, DGKE, KAT2A, OTUD7B, APOBEC3G, A4GALT, RALBP1, ATP5PF, RCOR1, F9, DGAT1, ATF5, ATP1A3, AHCY, AURKA, HDAC2, BCO1, ACYP2, DPYD,
ADAMTS12, CYB5R2, P4HB, ALAS2, DNMT3A, CES2, DRD2, BCHE, HAO1, PLAU, HEXA, HSD3B2, ALOX5, CAPN9, PYCR1, TGM1, FH, HADHB, KEL, ALPL, ITM2B, ACHE, ATG3, ITPA, HES1,
RALGAPA1, GGACT, AKR1D1, TYR, APOBEC3B, CUL3, NPR1, FAF2, DCP2, MED8, DCLRE1A, AGO2, CYP21A2, SELENOP, RNASEL, SULT1A3, ALDH1L2, VNN1, ERCC1, SPR, USE1, CD247, DHCR7, USP8, SLC2A4,
UBE3A, MED1, RSAD2, PAPPA, CAD, GYPB, POMT1, TRIM5, PFKP, ATIC, RNASE1, EGLN3, LAMP2, DHDH, NRG1, UROS, LTB4R, CHST2, PRSS36, MAP3K5, ERN1, GATM, GSTA1, SOD2, BCKDHB,
KAT2B, PRSS27, LPL, PTGER3, POLK, PLTP, UBA3, RBL2, PRODH, PRKCB, GLDC, EIF4G1, NOS2, DBH, TGM5, TIMP2, ACP6, ICAM1, PNPO, PPP3CA, ERCC6L, ACAT1, LAP3, EZH2, TXNRD1,
CCN1, CTNNB1, SYK, ELANE, CHIT1, TP73, USP12, SNRNP200, TP63, LPCAT3, PIK3CA, DNASE1, B3GALT5, INS, GPAT4, GSTO2, UCHL5, ALG12, CTSD, XDH, ECE1, TGS1, PCMT1, TOP1, TSTD1,
BRCA1, HTT, ACTL6A, NME1, DKK3, PKM, BIRC2, MAP3K12, FASN, IPPK, POMT2, TREX1, PON1, CMBL, MYCBP, TRMU, POLB, UGT1A3, CYP26B1, IDUA, PFKFB3, ADAMTS13, SLC7A1, AGT, GMDS,
SERPINE1, ACADM, ALKBH2, TERT, LRAT, PCYOX1, AKR1B1, CSGALNACT1, KRAS, CEL, MGAT2, LIPA, LVRN, MEPCE, FPGT, PIK3C2B, IGF2R, PNPLA2, IL2, APOB, GCSH, IL1RN, SLC27A3, FDFT1, ATP1A2,
CYP3A5, TPP1, ALAD, ANGPTL4, TNFRSF8, GLUD2, CYP24A1, KLK8, RACGAP1, CASP12, REN, AKT1, PHGDH, CXCL12, UGT2B10, ITPR3, DDC, P4HA1, SPTLC2, HADH, AMD1, ADAM12, NR1H4, PLPP6, GSTA5,
AQP12A, MAPK3, PLSCR3, PRCP, GOT1, CTSG, GYPA, USP1, ZNF146, CBS, CYP19A1, TNFRSF1B, PLA2G15, ENPEP, GPX1, MIR18A, HPX, ARG1, STUB1, F11, SPAST, DGAT2, UGT2B7, PLCB3, AKR1B10,
TOP2B, SDHC, UCHL1, OTUD1, MGAT3, CLN3, C1S, ADGRG1, SRC, SQSTM1, ST6GALNAC1, ALG3, RAD18, MIR107, UGT8, MME, PLAAT1, MAS1, RELA, CHD7, ENPP7, DPP9, ASL, SAT1, PIP4K2A,
CMA1, ADAMTS3, UBE4B, UGT2B4, MALT1, ASS1, DPP8, KARS1, NEIL1, ENTPD3, ACADS, SUGCT, GALM, APP, CYP1A2, GLS, USP44, SULT1E1, VDR, IL1B, GUCY2D, PPIA, POLL, TH, P4HA2,
FUT2, AOX1, HGD, PFKM, B3GALT6, CXCR4, MIF, PCK1, ACOT8, GSTT1, ESD, MLXIPL, KDR, SMARCA4, C4BPA, NFKB1, CYP11B2, PROC, IL10, GLA, MUTYH, CYP27A1, CCR6, NOX4, CYP27B1,
NRDC, CD38, PADI4, POLD2, GALNT1, DHX9, BAAT, ATM, CKM, PTGES, CYP2A6, LPA, RDH8, PI4KB, FAP, DNMT3B, ADARB1, LYZ, AKR1C4, INSL3, NEWENTRY, UBE2I, STK24, ADAMTS4, CRLS1,
BCKDHA, CPE, UBE2T, KMT2C, NR1H3, SEPHS2, UGT2A1, AHR, ESRRA, TUT4, GABRA1, PNMT, CALR, DHRS2, DGKZ, PARP1, UXS1, ADH1B, TFEB, PTPRZ1, MAP2K1, ADA, AMFR, PNPLA3, COL2A1,
CAMKMT, SPINK2, TDP1, TIMP3, S100A8, RNASEH2A, ACADVL, UBE2D1, SOAT2, GALNT8, CSNK2B, COL5A1, CFTR, GABARAP, BPI, IL18, UBE2C, BRAF, ADAMTS2, GZMM, EDN1, IDH2, OTUB1, GUCA1A, PIK3CG,
MTHFD1L, MTAP, APRT, GCLM, LPIN1, PKLR, B4GALNT1, HMGCR, PDXP, APOE, ADRB1, GIP, HSD3B1, DLD, ELAVL1, EXTL2, BMP10, ITGAL, WDR48, RNGTT, PI4K2B, MECR, STAR, UGCG, DMPK,
MKI67, AMACR, NAGPA, ACOD1, KAT5, FLT1, GLUL, GALC, LIPC, USP7, PRMT6, CAMK2D, HADHA, HMOX2, TNKS2, NEIL2, PYGM, FAAH, MGLL, PIAS3, KLKB1, UGGT1, SELENBP1, TDG, NOX1,
TDO2, CHST1, TIMP1, PRMT7, PTPN23, NOS3, LAMP1, HMOX1, STAT1, DGKB, TDP2, GGT1, MIR27A, KIF3A, CMTR2, ABO, UBE2R2, ACE, PLCB1, PARP10, LTC4S, APTX, UIMC1, EGFR, ATP2A3,
GAL3ST1, TPO, FARS2, NAGK, PPARG, F2RL1, GNB3, PRDX4, BTK, KLF4, OGG1, MTRR, ALOX12, NFE2L2, GGT2P, CHEK2, MIR34A, PTK2, SOD3, NQO1, SLC6A4, MPO, NAAA, METTL21A, WARS1,
SRR, PRPS1, POLI, HLCS, PDPK1, DBT, SAE1, F10, PNLIP, UPF1, BRCC3, FUT1, UBE2A, CD40, CAPN1, GCNT1, CAMK2A, BABAM2, BDKRB1, TIMP4, CSTB, STAMBP, HSD17B1, PARN, RIOK1,
HSD11B1, NR5A1, CUTC, PNPT1, ENO2, MGAT5B, ELOC, ALDH3A1, WARS2, F5, CUL1, EP300, UBD, ALCAM, AASDH, FLT4, CSK, APEX1, CA9, GALK1, SERPINA1, LGSN, HACL1, NCEH1, NT5E,
NAE1, MMP2, TECR, PIK3CB, LPIN2, DPP4, UBE2N, CDKN1B, TNFAIP3, CYBB, GPC3, KIF1B, CTRC, SHMT2, HSD11B2, TGM2, ACSBG2, FXYD2, ARSA, TPH2, NAT8, KYAT3, ST3GAL5, GCHFR, KMT2D,
FUT3, MPG, PMVK, KRT16, NUDT16, NPHS1, PTGS2, NQO2, KMT2B, CYP11A1, DARS2, PRKCE, FADS2, HSD17B7, SELL, HNF1A, CARM1, HPGDS, MIDN, TEAD3, HEXD, PFKFB4, ACADSB, NDEL1, MBOAT4,
PRKN, DHRS4, TARDBP, MMP8, HEY1, VKORC1, PIGV, GGCX, HINT1, HSD17B12, HMGCS2, CYP17A1, AGTR1, ACSL4, ALDOA, AASDHPPT, STS, CDK9, NOXA1, AKR1C2, PGK1, CP, NDUFS1, SUMF1, DHRS7,
USP5, CRAT, PCNA, PLPP1, IKBKB, CYP1B1, KMT2A, UBIAD1, MTHFD1, PIM1, THOP1, RDH12, CASP1, HNRNPA1, CXCL8, MIR146A, LOX, GNE, PIP5K1C, SMPD1, FGF1, PHLPP1, NCOR1, GHR, PDXK,
PPP2R2B, MT-CO3, PABPC1, DAGLA, SDHB, FDPS, BACE2, CPB2, ACACB, GZMB, SLC35C1, ATP7A, SETMAR, CCK, CTSK, CD163, NAGS, ACSS2, HIF1A, USP4, BSG, PNP, IDE, ELN, HEXB,
PLK1, PTEN, GYS1, TBK1, PON2, QSOX1, HACD1, QPCT, ATG12, LIPE, PLA2G7, FAAH2, CYP3A4, KMO, GPI, MAP1LC3B, EGLN1, ENOX2, ABCB1, PLA2G10, JAK3, SYNJ1, PTMA, CA1, ARAF,
AKAP5, PSMD14, HDAC1, CREBBP, ACOT2, ALDH1A1, TOP2A, PYGL, UPB1, SDHA, UGT2B15, CYP46A1, PEMT, PTGIS, GALE, OAS1, PIK3C2A, METAP2, LHCGR, DNM1L, TK1, SMUG1, TPH1, TNF, HDC,
CXCL1, PITRM1, IL6R, AK1, LCT, PTP4A1, SULF1, FMO1, PAH, UHRF1, PRKCD, ADD1, OSM, CST3, SEPHS1, NHLRC1, MAPK14, HIF1AN, SPINK1, NSDHL, DGCR8, TRNT1, RANBP2, PRKCI, ELOB,
PEPD, GSTM1, BDNF, AMBP, SORL1, AICDA, SPHK2, UBA2, PTGS1, D2HGDH, NEDD8, CDK2, CYBA, ODC1, TRAF6, KLK4, GLO1, FUT9, PCK2, CASP8, XYLT1, SULT2A1, MMP14, DHRS9, ESR1,
PSEN1, ENTPD5, SGK1, CNDP1, OTUD5, TPMT, XPNPEP2, NAPEPLD, USP33, PIP4P1, IDH1, DROSHA, HAGH, UBA5, UGT1A8, CDH1, SNCAIP, COQ8B, CYP2C19, CASP3, EPHX1, PPP1CA, BMPR2, LCAT, ADSL,
KDM1A, G6PD, FAN1, PHF20L1, CANT1, SNCA, DIO2, ALOX15, PF4, FOXO1, SULT1A2, PCSK7, DHCR24, PLA2G2E, HAS1, TSC2, HDAC8, ACVR1, MAT2B, CREB3, LRRK2, GAK, SOD1, PCBD1, SRD5A2,
USP46, UBE2B, CDA, CTSB, SULT2B1, ATP1A1, KLK3, CYP4F3, RBX1, EBP, CPSF3, GNPTG, ATRN, TPSAB1, VEGFA, DPP7, TLN1, PCYT1B, ACP5, FUCA1, UBE4A, RGS4, ALDH5A1, WNT4, PLA2G4A,
UGT1A6, RCE1, PIN1, BCS1L, IL15, ADAMTS1, LRP1, HABP2, G6PC3, PLA2G2A, TNFSF12, PRKD1, NAGA, DLG1, POLD4, ALDH3B1, PLCG1, IKBKE, HGSNAT, BDH2, SI, PTH, TP53, ENPP2, DOHH,
DNA2, ELOVL1, HAS2, GAA, ACTN3, AK2, BACE1, HERC1, PRDX2, AGPAT5, CHKB, CHSY1, ALDH3A2, SAP30BP, AGA, POLQ, FAHD1, PSPH, TNFRSF12A, EPM2A, CCL20, HMGCL, ACOT12
